microRNA set: circ-ZFR
Species: Homo sapiens
Database: miEAA, NPInter precursor

microRNAs (1):
- hsa-mir-107
